# Reasoning

Organism: Homo sapiens
Source: DisGeNET, all sources
Class: Mental Process

Score 0.1 to 0.3 (11):
- CYP2D7 (cytochrome P450 family 2 subfamily D member 7 (gene/pseudogene))
- MAP3K9 (mitogen-activated protein kinase kinase kinase 9)
- PDE1C (phosphodiesterase 1C)
- PRKCZ (protein kinase C zeta)
- HDAC9 (histone deacetylase 9)
- HUNK (hormonally up-regulated Neu-associated kinase)
- WWOX (WW domain containing oxidoreductase)
- LRRC4C (leucine rich repeat containing 4C)
- EGLN3 (egl-9 family hypoxia inducible factor 3)
- LYZL4 (lysozyme like 4)
- ZFP90 (ZFP90 zinc finger protein)

UMLS: C0684328
